# STK40 (serine/threonine kinase 40)

Organism: Homo sapiens
Source: KEA3, PhosD.All library
Content: substrates predicted by PhosD

Predicted substrates (64):
- RFC1 (replication factor C subunit 1)
- MDM4 (MDM4 regulator of p53)
- MDC1 (mediator of DNA damage checkpoint 1)
- MNAT1 (MNAT1 component of CDK activating kinase)
- PSMC1 (proteasome 26S subunit, ATPase 1)
- CHTF18 (chromosome transmission fidelity factor 18)
- COP1 (COP1 E3 ubiquitin ligase)
- NFKB2 (nuclear factor kappa B subunit 2)
- TRIM21 (tripartite motif containing 21)
- PSMA7 (proteasome 20S subunit alpha 7)
- SMAD2 (SMAD family member 2)
- IRF7 (interferon regulatory factor 7)
- PPP1R13L (protein phosphatase 1 regulatory subunit 13 like)
- CHD4 (chromodomain helicase DNA binding protein 4)
- RNF185 (ring finger protein 185)
- SH3GLB1 (SH3 domain containing GRB2 like, endophilin B1)
- CHEK2 (checkpoint kinase 2)
- CHD7 (chromodomain helicase DNA binding protein 7)
- KRIT1 (KRIT1 ankyrin repeat containing)
- PSMD6 (proteasome 26S subunit, non-ATPase 6)
- HOXA2 (homeobox A2)
- GPS1 (G protein pathway suppressor 1)
- LRRK2 (leucine rich repeat kinase 2)
- RAD17 (RAD17 checkpoint clamp loader component)
- RNF2 (ring finger protein 2)
- TRAF3 (TNF receptor associated factor 3)
- SMAD4 (SMAD family member 4)
- VCP (valosin containing protein)
- RIGI (RNA sensor RIG-I)
- MTA2 (metastasis associated 1 family member 2)
- IRF3 (interferon regulatory factor 3)
- PSMA5 (proteasome 20S subunit alpha 5)
- CUL1 (cullin 1)
- PSMA1 (proteasome 20S subunit alpha 1)
- FOXP1 (forkhead box P1)
- TRAF6 (TNF receptor associated factor 6)
- RUVBL2 (RuvB like AAA ATPase 2)
- RFC4 (replication factor C subunit 4)
- DNMT3B (DNA methyltransferase 3 beta)
- RPA2 (replication protein A2)
- HSF1 (heat shock transcription factor 1)
- PSMA3 (proteasome 20S subunit alpha 3)
- XIAP (X-linked inhibitor of apoptosis)
- CUL3 (cullin 3)
- DNMT1 (DNA methyltransferase 1)
- IRF5 (interferon regulatory factor 5)
- RFC2 (replication factor C subunit 2)
- FOXO1 (forkhead box O1)
- BIRC3 (baculoviral IAP repeat containing 3)
- RBX1 (ring-box 1)
- RCHY1 (ring finger and CHY zinc finger domain containing 1)
- PSMA4 (proteasome 20S subunit alpha 4)
- TRIM8 (tripartite motif containing 8)
- SIX3 (SIX homeobox 3)
- PSMA2 (proteasome 20S subunit alpha 2)
- COPS2 (COP9 signalosome subunit 2)
- PIAS4 (protein inhibitor of activated STAT 4)
- HLCS (holocarboxylase synthetase)
- GRB2 (growth factor receptor bound protein 2)
- CHD3 (chromodomain helicase DNA binding protein 3)
- KDM1A (lysine demethylase 1A)
- ZEB2 (zinc finger E-box binding homeobox 2)
- MTA1 (metastasis associated 1)
- BRCA1 (BRCA1 DNA repair associated)
